Organism: Homo sapiens
Source: DrugCentral

Targets (26):
- HTR5A (5-hydroxytryptamine receptor 5A): antagonist; pKi 6.2; gpcr
- ACHE (acetylcholinesterase (Yt blood group)): pIC50 5.872; enzyme
- ADRA2A (adrenoceptor alpha 2A): pKi 7.658; gpcr
- HTR2B (5-hydroxytryptamine receptor 2B): antagonist; pKi 8.8; gpcr
- HTR1D (5-hydroxytryptamine receptor 1D): antagonist; pKi 9.2; gpcr
- SLC6A2 (solute carrier family 6 member 2): pKi 6.44; transporter
- HRH1 (histamine receptor H1): pKi 6.319; gpcr
- ADRA1D (adrenoceptor alpha 1D): pKi 7.42; gpcr
- HTR6 (5-hydroxytryptamine receptor 6): antagonist; pKi 7.4; gpcr
- DRD2 (dopamine receptor D2): pKi 7.678; gpcr
- HTR2A (5-hydroxytryptamine receptor 2A): antagonist; pKi 8.6; gpcr
- TACR2 (tachykinin receptor 2): pKi 5.867; gpcr
- HRH2 (histamine receptor H2): pKi 6.018; gpcr
- SLC6A4 (solute carrier family 6 member 4): pKi 6.504; transporter
- HTR1B (5-hydroxytryptamine receptor 1B): antagonist; pKi 7.2; gpcr
- HTR2C (5-hydroxytryptamine receptor 2C): pKi 9.3; gpcr
- ADRA2B (adrenoceptor alpha 2B): pKi 8.124; gpcr
- HTR1E (5-hydroxytryptamine receptor 1E): antagonist; pKi 6.1; gpcr
- ADRA2C (adrenoceptor alpha 2C): pKi 7.569; gpcr
- HTR1A (5-hydroxytryptamine receptor 1A): pKi 8.64; gpcr
- HTR1F (5-hydroxytryptamine receptor 1F): antagonist; pKi 6.5; gpcr
- DRD1 (dopamine receptor D1): pKi 7.432; gpcr
- SLC6A3 (solute carrier family 6 member 3): pKi 7.301; transporter
- HTR7 (5-hydroxytryptamine receptor 7): pKi 8.2; gpcr
- DRD3 (dopamine receptor D3): pKi 8.583; gpcr
- CYP2D6 (cytochrome P450 family 2 subfamily D member 6 (gene/pseudogene)): pIC50 6.699; enzyme

Compound: metergoline
